Disease: Familial Hypophosphatemic Rickets
Species: Homo sapiens
Database: DisGeNET, all sources
UMLS: C3536983
Class: Disease or Syndrome

Score 0.3 or more (3):
PHEX VDR CLCN5

Score 0.1 to 0.3 (3):
- DMP1 (dentin matrix acidic phosphoprotein 1)
- FGF23 (fibroblast growth factor 23)
- PTCHD1-AS (PTCHD1 and PHEX antisense RNA)

Score below 0.1, mostly text-mined (37):
L1CAM ENPP1 PTH SLC34A3 CYP24A1 CYP27B1 GH1 MEPE FAM20C ACTB AR AVPR2 BGLAP COX8A ETFA FGF9 FGF14 GNAS HRAS IFNG IL17A KRAS MUC1 NRAS SERPINF1
RELB SLC2A2 SPP1 TNF TYRP1 XPR1 KL TBPL1 RAPGEF5 SGK3 FGF20 POTEF
